Organism: Homo sapiens
Source: ChEA3, ARCHS4 co-expression library
Content: the 300 genes whose expression follows the factor's most closely across public RNA-seq samples

Co-expressed genes (300):
GEMIN6 ZNF556 CA5A SLC35E3 ZNF506 RPS6KA5 ZNF793 HNRNPA1P54 FAM221A SHOX ZNF26 ZBTB8B MPV17L TRIM72 NPFFR1 CCDC122 TLCD2 HERC2P8 HERC2P5 ORC4 ZBTB8A MCF2L2 TSLIG3C ZNF891 TRIM73
PCDHB1 USP8 OPHN1 ZNF554 AP4S1 TCF23 NMNAT1 ZNF774 PSPN ZNF70 GTF2IRD2 BTBD7P1 ZNF445 ACBD7 GDPGP1 TCEANC2 CNKSR3 MORN3 LRRC57 ZNF713 METTL21A GANAB PGBD4 ZNF850 ZNF320
PCDHA4 KIR3DX1 XKR9 MGAT4C SLC25A16 PDE11A SPC25 AP1M1 CMC2 ARMC10 TMEM266 BCAS4 PKD1L2 OLA1P3 SLC9A4 U2AF2 CYSLTR1 HCAR1 MARVELD2 KLHL33 RILPL1 OR7D2 CNR2 ALG14 CACNA1D
C5AR2 RBM22P2 XPNPEP3 OLA1P2 NDUFV3 L2HGDH ORC6 PEX26 PRRC2A NSRP1 DAND5 TMEM192 FAM110D ATXN7L3 ZBTB25 DACT3 ZC3H8 ZNF843 MOGAT3 KPNA5 PRSS27 TOGARAM2 OR7E94P ZNF674 ABCC9
ZNF716 ADAMTS4 TSLIG1 MRPS17P1 PCDHGA6 SPINK9 ZKSCAN3 AFMID NUCB1 ZNF665 UPF1 SHISA9 NFE2L1 WTIP ZNF557 BAG6 MPLKIP GABPB2 SEC61A1 SPATA6L NEK5 SZRD1 MOGS SCIMP SPIRE2
PTPA MINK1 APH1A IDO2 SDF4 PPP5D1P TMEM212 ISY1-RAB43 ZNF431 TRAF7 SCAND2P KCNJ15 SH2D3A PDE4C MTO1 ZNF383 NUGGC PRKCSH FBXO48 P2RX5-TAX1BP3 ZNF382 BLTP2 OPA3 NACC1 PDZD7
ANKS4B LRRC74B HELB ADAMTSL3 ACOT11 KIF6 AKT1 AGO3 PCSK7 ZNF8 INPPL1 ZNF844 EIF4G1 GNB1 WDPCP SCLY RAB1B YIPF4 CCNB3P1 CRPPA FAM227A HTN1 SLC25A45 USP5 HNRNPUL2-BSCL2
CYP27C1 RASGRP3 NOP9 CFAP69 CFAP92 LYRM4 ASB3 PRPF19 PPARA PLEKHD1 TOR1AIP2 INO80C TMEM68 EIF4H EFCAB12 RAB35 ZNF785 ARF3 ZNF562 PCBD2 SPATA17 FAM228B TSPAN10 UBXN2A SLC27A5
GALR1 EEF2 MARVELD3 EBPL KDM5C METTL2B ATP1A4 TBC1D8B SUZ12P1 INTS1 NELFB TAOK2 ZSWIM1 ASPA PPP1R9B P4HB RNFT2 ADGRD2 ZNF527 CACNA1A OPRD1 SPACA6 F2RL3 PLCE1 PPP6R1
SMG5 RHD SREBF2 PCDHA9 HDGF MTFMT RPP14 IZUMO2 CAPNS1 IHO1 FAM177A1 CLN5 ZNF490 HYPK TFAP4 GLB1L3 PXMP4 PBX2 FAM168B TRAPPC2 HINFP ATP1A1 ANKRD52 ZDHHC24 GRINA
ABCA9 SLC28A2 HYKK TTC7B BNIP3P28 ZNF99 LCTL LRRC59 FBXL20 LASP1 ZNF766 KCNG4 INTU CLN3 CEP43 EFCAB11 CATSPERG SENP7 TMEM213 FBXL18 SLC35A3 TERB1 RPAIN CARM1 ODF2L
PDCD6IPP2 ZNG1C SPATA4 MYCBPAP NEUROD2 CIC HDLBP PLA2G4C CEACAM22P CYB5R5 SKA1 HNRNPL DMAC2L STPG1 HNRNPUL1 SLC52A1 ZNF273 TAF8 ZNF829 CHRNA7 CA5B DAPK2 IRGQ RAD51D TRIM28

Transcription factor: KIN (Kin17 DNA and RNA binding protein)
